# schizophrenia 15

Organism: Danio rerio
Source: Alliance of Genome Resources disease annotations
Evidence codes: IEA electronic annotation

A schizophrenia that has material basis in a mutation of the SHANK3 gene on chromosome 22q13.33.

Associated genes (2):
- shank3a (SH3 and multiple ankyrin repeat domains 3a): implicated via orthology, IEA based on SHANK3 (Hsa)
- shank3b (SH3 and multiple ankyrin repeat domains 3b): implicated via orthology, IEA based on SHANK3 (Hsa)

Identifier: DOID:0070091
Synonyms: SCZD15
Parent terms: is a autosomal dominant disease; is a schizophrenia
